Organism: Arabidopsis thaliana
Source: Gene Ontology annotations
Aspect: molecular function
Evidence codes: IBA biological aspect of ancestor; IDA direct assay; IEA electronic annotation

Genes annotated directly (1):
- FKGP (L-fucokinase/GDP-L-fucose pyrophosphorylase): enables, IDA PMID:18199744; IEA; IBA

GO term: fucokinase activity
Catalysis of the reaction: L-fucose + ATP = beta-L-fucose 1-phosphate + ADP + 2 H+.
Identifier: GO:0050201
Parent terms: is a kinase activity; is a phosphotransferase activity, alcohol group as acceptor
